generation of catalytic spliceosome for first transesterification step (GO:0000349)
Saccharomyces cerevisiae, YeastEnrichr library GO Biological Process 2018

Set type: genes annotated to a Gene Ontology biological process

Genes (9):
IST3, SPP381, SPP382, CWC24, PRP19, SNU114, SYF1, YJU2, PRP2
